# developmental and epileptic encephalopathy 80

Organism: Saccharomyces cerevisiae S288C
Source: Alliance of Genome Resources disease annotations
Evidence codes: IEA electronic annotation

A developmental and epileptic encephalopathy characterized by onset in the first year of life of refractory seizures, severe global developmental delay, and defective synthesis of glycosylphosphatidylinositol that has material basis in homozygous or compound heterozygous mutation in the PIGB gene on chromosome 15q21.3.

Associated genes (1):
- GPI10 (putative glycosylphosphatidylinositol-alpha 1,2 mannosyltransferase): implicated via orthology, IEA based on PIGB (Hsa)

Identifier: DOID:0112216
Synonyms: DEE80; early infantile epileptic encephalopathy 80; EIEE80; glycophosphatidylinositol biosynthesis defect 20; glycosylphosphatidylinositol biosynthesis defect 20; GPIBD20
Parent terms: is a early infantile epileptic encephalopathy; is a autosomal recessive disease; is a developmental and epileptic encephalopathy; is a Glycosylphosphatidylinositol Deficiency
